Organism: Candida albicans SC5314
Source: Gene Ontology annotations
Aspect: molecular function
Evidence codes: IEA electronic annotation

Genes annotated directly (3):
- CAALFM_C112350WA (exosome catalytic subunit): enables, IEA
- CAALFM_C703400CA (ATP-dependent RNA helicase): contributes to, IEA
- RRP6 (exosome nuclease subunit): enables, IEA

Further genes annotated to more specific terms (14):
REX2, POP2, CAALFM_C109070WA, CAALFM_C404670CA, RAT1, SSD1, CAALFM_C206230WA, CCR4, CAALFM_C404140WA, CAALFM_C602580WA, KEM1, MSU1, CAALFM_C106800WA, CAALFM_C200690WA

GO term: RNA exonuclease activity
Catalysis of the sequential cleavage of mononucleotides from a free 5' or 3' terminus of an RNA molecule.
Identifier: GO:0004532
Synonyms: exoribonuclease activity
Parent terms: is a exonuclease activity; is a RNA nuclease activity
Child terms with annotated genes: RNA exonuclease activity, producing 5'-phosphomonoesters (15); 5'-hydroxyl dinucleotide hydrolase activity (1)
